# SECOBARBITAL SODIUM

Organism: Homo sapiens
Source: Harmonizome dataset DGIdb Drug Targets 2026
Set type: drug
Association: protein-drug associations by data aggregation and curation
Measurement: association by data aggregation

Genes (16):
GABRQ GABRG1 GABRE GABRD GABRB3 GABRB1 GABRG2 GABRP GABRB2 GABRG3 GABRA4 GABRA6 GABRA3 GABRA5 GABRA2 GABRA1

Link: https://dgidb.org/results?searchType=drug&searchTerms=SECOBARBITAL SODIUM
